Term: ICD10:Q850
Species: Homo sapiens
Database: DISEASES (Jensen lab), knowledge channel; confidence from 1 to 5

Genes annotated directly (1):
- NF1 (neurofibromin 1): confidence 5, MedlinePlus
